SGCG (Homo sapiens): relations recorded in curated interaction databases

SGCG interacts with ACO1 (IntAct/BioGRID) [PMID 23414517]; APP (BioGRID) [PMID 21832049]; CCT6A (IntAct/BioGRID) [PMID 23414517]; CLDN5 (IntAct/BioGRID) [PMID 32296183]; DNAJB6 (IntAct/BioGRID) [PMID 23414517]; DTNA (HPRD) [PMID 10767327]; DYSF (IntAct/BioGRID) [PMID 23414517]; ENO1 (IntAct/BioGRID) [PMID 23414517]; ENO3 (IntAct/BioGRID) [PMID 23414517]; FLNC (BIND/IntAct/BioGRID/HPRD) [PMID 10629222, 14506720]; HSPA1A (IntAct/BioGRID) [PMID 23414517]; HSPA1B (IntAct/BioGRID) [PMID 23414517]; HSPA7 (BioGRID) [PMID 23414517]; MYBPC1 (IntAct/BioGRID) [PMID 23414517]; MYBPC2 (IntAct/BioGRID) [PMID 23414517]; MYL11 (IntAct/BioGRID) [PMID 23414517]; PSAP (IntAct/BioGRID) [PMID 23414517]; PTPN11 (IntAct) [PMID 23414517]; PYGM (IntAct/BioGRID) [PMID 23414517]; SGCA (HPRD) [PMID 10767327, 10993904]; SGCB (HPRD) [PMID 10767327, 10993904, 12189167]; SGCD (HPRD) [PMID 9864373, 10767327, 10993904]; SGCE (HPRD) [PMID 10993904]; SPACA1 (IntAct/BioGRID) [PMID 32296183]; SSPN (HPRD) [PMID 10767327, 10942431].
SGCG interacts with SUCLG2 (IntAct/BioGRID) [PMID 23414517]; TTN (IntAct/BioGRID) [PMID 23414517].
SGCG is in a complex with DAG1 (IntAct) [PMID 14681455, 19899002, 29068540]; DMD (IntAct) [PMID 14681455, 19899002, 29068540]; DTNA (IntAct) [PMID 14681455, 19899002, 29068540]; DTNB (IntAct) [PMID 14681455, 19899002, 29068540]; SGCA (IntAct/CORUM) [PMID 10189375, 14681455, 19899002, 29068540]; SGCB (IntAct/CORUM) [PMID 10189375, 14681455, 19899002, 29068540]; SGCD (IntAct/CORUM) [PMID 10189375, 14681455, 19899002, 29068540]; SNTA1 (IntAct) [PMID 14681455, 19899002, 29068540]; SNTB1 (IntAct) [PMID 14681455, 19899002, 29068540]; SSPN (IntAct/CORUM) [PMID 10189375, 14681455, 19899002, 29068540]; UTRN (IntAct) [PMID 14681455, 19899002, 29068540].